Organism: Mus musculus
Source: miEAA, miRPathDB GO Biological process mature

microRNAs (10):
mmu-miR-135a-5p, mmu-miR-135b-5p, mmu-miR-151-3p, mmu-miR-1a-3p, mmu-miR-206-3p, mmu-miR-27a-5p, mmu-miR-378b, mmu-miR-463-3p, mmu-miR-582-5p, mmu-miR-677-5p

microRNA set: response to hormone
